Nanoarchaeum equitans Kin4-M: curated Gene Ontology annotations
Source: UniProt-GOA
Evidence codes: EXP inferred from experiment; IDA direct assay; ISS sequence or structural similarity

ATP hydrolysis activity (molecular function, GO:0016887)
- rgyB (Reverse gyrse subunit B): enables, EXP PMID:20929866

RNA ligase (GTP) activity (molecular function, GO:0170057)
- rtcB (tRNA-splicing ligase RtcB): enables, ISS

reverse gyrase activity (molecular function, GO:0160097)
- rgyA (Reverse gyrase subunit A): enables, IDA PMID:20929866
- rgyB: enables, IDA PMID:20929866

tRNA (guanine(37)-N1)-methyltransferase activity (molecular function, GO:0052906)
- taw22 (tRNA (guanine(37)-N(1))/4-demethylwyosine(37)-methyltransferase Taw22): enables, EXP PMID:27852927

cytoplasm (cellular component, GO:0005737)
- rgyA: located in, ISS
- rgyB: located in, ISS

DNA topological change (biological process, GO:0006265)
- rgyA: involved in, IDA PMID:20929866
- rgyB: involved in, IDA PMID:20929866
